Pathway: gliclazide pharmacodynamics pathway
Species: Homo sapiens
Database: Rat Genome Database Pathway Ontology annotations
Description: The pathway of gliclazide-target interaction and of the biochemical or physiological responses to drug. The drug is used in the treatment of type 2 diabetes mellitus. Genetic variations can cause differences in the response of the organism to the drug.
Identifier: PW:0002008
Parent terms: is a gliclazide drug pathway
Evidence codes: EXP inferred from experiment

Genes annotated directly: EXP from SMPDB (6):
- ABCC8 (ATP binding cassette subfamily C member 8)
- CACNB1 (calcium voltage-gated channel auxiliary subunit beta 1)
- INS (insulin)
- CACNA1A (calcium voltage-gated channel subunit alpha1 A)
- CACNA2D2 (calcium voltage-gated channel auxiliary subunit alpha2delta 2)
- SLC2A2 (solute carrier family 2 member 2)
